Set: LOXHD1
Species: Homo sapiens
Database: Harmonizome dataset Pathway Commons Protein-Protein Interactions
Description: lipoxygenase homology domains 1. This gene encodes a highly conserved protein consisting entirely of PLAT (polycystin/lipoxygenase/alpha-toxin) domains, thought to be involved in targeting proteins to the plasma membrane. Studies in mice show that this gene is expressed in the mechanosensory hair cells in the inner ear, and mutations in this gene lead to auditory defects, indicating that this gene is essential for normal hair cell function. Screening of human families segregating deafness identified a mutation in this gene which causes DFNB77, a progressive form of autosomal-recessive nonsyndromic hearing loss (ARNSHL). Alternatively spliced transcript variants encoding different isoforms have been noted for this gene. [provided by RefSeq, Mar 2010] (NCBI Entrez Gene Database, 125336)
Link: http://www.ncbi.nlm.nih.gov/gene/125336
Set type: interacting protein
Association: protein-protein associations from low-throughput or high-throughput protein-protein interaction data
Measurement: association by data aggregation

Genes (1):
FKBP4
